dilated endolymphatic duct
Mus musculus (genes given as human orthologs), Harmonizome dataset MPO Gene-Phenotype Associations

stretched or widened aperture of the luminal space of the endolymphatic duct (Mammalian Phenotype Ontology, MP_0006012)

Link: http://www.informatics.jax.org/searches/Phat.cgi?id=MP:0006012
Set type: phenotype
Association: gene-phenotype associations from phenotyping studies of knockout mice
Measurement: association by various assays depending on phenotype

Genes (10):
ZEB1 SLC26A4 PAX2 SIX1 TBX1 FOXI1 LMX1A ATP6V0A4 POU3F4 EFNB2
